Organism: Homo sapiens
Source: Harmonizome dataset GO Biological Process Annotations 2023
Set type: biological process
Association: gene-biological process associations from curated gene annotations
Measurement: association by literature curation

Genes (23):
BTK, FCER1G, FER, IKBKB, LILRA4, LYN, MAP2K4, MAP2K7, MAP3K1, MAP3K7, MAPK10, MAPK8, MAPK9, NR4A3, PLCG1, PLCG2, PRKCQ, SOS1, SYK, TRAF6, VAV1, VAV2, VAV3

Gene set: Fc-epsilon receptor signaling pathway
A series of molecular signals initiated by the binding of the Fc portion of immunoglobulin E (IgE) to an Fc-epsilon receptor on the surface of a signal-receiving cell, and ending with regulation of a downstream cellular process, e.g. transcription. The Fc portion of an immunoglobulin is its C-terminal constant region. (Gene Ontology, GO_0038095)
Link: http://amigo.geneontology.org/amigo/term/GO_0038095
